Brunet-Wagner neurodevelopmental syndrome
Homo sapiens, GenCC gene-disease validity submissions

Identifier: MONDO:0859217

Genes (1):
- RBL2 (RB transcriptional corepressor like 2): strong (autosomal recessive, Labcorp Genetics (formerly Invitae)) PMID:29631995 PMID:30289599; strong (autosomal recessive, PanelApp Australia) PMID:9806916 PMID:32105419
